Disease: rectum cancer
Species: Saccharomyces cerevisiae S288C
Database: Alliance of Genome Resources disease annotations
Description: A colorectal cancer that is located in the rectum.
Identifier: DOID:1993
Synonyms: cancer of rectum; carcinoma of rectum; carcinoma of the rectum; malignant neoplasm of rectum; malignant rectal tumor; malignant rectum tumor
Parent terms: is a colorectal cancer
Child terms with annotated genes: Rectum Carcinoma (4)
Evidence codes: IEA electronic annotation

Associated genes (4):
- MRE11 (MRX complex nuclease subunit): implicated via orthology, IEA based on MRE11 (Hsa)
- HOG1 (mitogen-activated protein kinase HOG1): implicated via orthology, IEA based on MAPK14 (Hsa)
- CDC15 (serine/threonine protein kinase CDC15): implicated via orthology, IEA based on MAP3K1 (Hsa)
- YKU80 (ATP-dependent DNA helicase YKU80): implicated via orthology, IEA based on XRCC5 (Hsa)

Further genes annotated to more specific terms (4):
- EFT1 (elongation factor 2)
- MUP1 (Mup1p)
- CYC8 (transcription regulator CYC8)
- EFT2 (elongation factor 2)
